autosomal recessive centronuclear myopathy
Rattus norvegicus, Rat Genome Database disease ontology annotations

A centronuclear myopathy that has material basis in autosomal recessive inheritance.

Identifier: DOID:0111216
Synonyms: AR-CNM; centronuclear myopathy, recessive; myotubular myopathy, autosomal recessive
Parent terms: is a autosomal recessive disease; is a centronuclear myopathy; is a congenital structural myopathy
Child terms with annotated genes: centronuclear myopathy 2 (3); centronuclear myopathy 6 with fiber-type disproportion (1); centronuclear myopathy 5 (2)
Evidence codes: ISO sequence orthology

Genes annotated directly (3):
- Bin1 (bridging integrator 1): ISO from CTD; ISO from ClinVar PMID:18414213
- Flna (filamin A): ISO from ClinVar PMID:25741868
- Speg (striated muscle enriched protein kinase): ISO from CTD

Further genes annotated to more specific terms (3):
- Capn3 (calpain 3)
- Cyp1b1 (cytochrome P450, family 1, subfamily b, polypeptide 1)
- Map3k20 (mitogen-activated protein kinase kinase kinase 20)
